Organism: Candida albicans SC5314
Source: Gene Ontology annotations
Aspect: biological process
Evidence codes: IBA biological aspect of ancestor

Genes annotated directly (3):
- CAALFM_C202410WA (uncharacterized protein): involved in, IBA
- CAALFM_C400410WA (uncharacterized protein): involved in, IBA
- CAALFM_C503140CA (uncharacterized protein): involved in, IBA

GO term: obsolete protein localization to endoplasmic reticulum exit site
OBSOLETE. A process in which a protein is transported to, or maintained in, a location at an endoplasmic reticulum exit site.
Identifier: GO:0070973
